neurodevelopmental disorder with eye movement abnormalities and ataxia
Homo sapiens, Alliance of Genome Resources disease annotations

An autosomal dominant intellectual developmental disorder that is characterized by global developmental delay apparent from infancy and that has material basis in heterozygous mutation in the FRMD5 gene on chromosome 15q15. Affected individuals show delayed walking with an unsteady gait, variably impaired intellectual development, learning disabilities, and speech difficulties.

Identifier: DOID:0081275
Synonyms: FRMD5-related condition; NEDEMA
Parent terms: is a autosomal dominant intellectual developmental disorder; is a Ataxia; is a Eye Abnormalities
Evidence codes: IAGP association of genotype and phenotype; IEA electronic annotation

Associated genes (2):
- FRMD3 (FERM domain containing 3): implicated via orthology, IEA based on Frmd5 (Dme)
- FRMD5 (FERM domain containing 5): implicated via orthology, IEA based on Frmd5 (Dme) | implicated, IAGP
